GO term: tetrahydrobiopterin metabolic process
Species: Macaca mulatta
Database: Gene Ontology annotations
Description: The chemical reactions and pathways involving tetrahydrobiopterin, the reduced form of biopterin (2-amino-4-hydroxy-6-(1,2-dihydroxypropyl)-pteridine). It functions as a hydroxylation coenzyme, e.g. in the conversion of phenylalanine to tyrosine.
Identifier: GO:0046146
Synonyms: 5,6,7,8-tetrahydrobiopterin metabolic process; tetrahydrobiopterin metabolism
Parent terms: is a diol metabolic process; is a pteridine-containing compound metabolic process
Child terms with annotated genes: tetrahydrobiopterin biosynthetic process (6)
Aspect: biological process
Evidence codes: IEA electronic annotation

Genes annotated directly (1):
- GCH1 (GTP cyclohydrolase 1): involved in, IEA

Further genes annotated to more specific terms (5):
PCBD1, PCBD2, PTS, QDPR, SPR
